Organism: Saccharomyces cerevisiae S288C
Source: Gene Ontology annotations
Aspect: biological process
Evidence codes: IEA electronic annotation; IGI genetic interaction; IPI physical interaction

Genes annotated directly (4):
- PHO85 (cyclin-dependent serine/threonine-protein kinase PHO85): involved in, IGI with RGA2 PMID:17853895
- PCL9 (Pcl9p): involved in, IGI with PCL2 PMID:17853895; IGI with RGA2 PMID:17853895; IGI with PCL1 PMID:17853895; IPI with RGA2 PMID:17853895; 1 more
- PCL1 (Pcl1p): involved in, IGI with PCL2 PMID:17853895; IGI with RGA2 PMID:17853895; IPI with RGA2 PMID:17853895; IEA
- PCL2 (cyclin PCL2): involved in, IGI with RGA2 PMID:17853895; IGI with PCL1 PMID:17853895; IPI with RGA2 PMID:17853895; IEA

Further genes annotated to more specific terms (2):
- RSR1 (Ras family GTPase RSR1)
- SFH5 (Sfh5p)

GO term: regulation of establishment or maintenance of cell polarity
Any process that modulates the frequency, rate or extent of the specification, formation or maintenance of anisotropic intracellular organization or cell growth patterns.
Identifier: GO:0032878
Parent terms: is a regulation of cellular process
Regulates: regulates establishment or maintenance of cell polarity
Child terms with annotated genes: regulation of establishment of cell polarity (2)
